# OXOTREMORINE

Organism: Homo sapiens
Source: Harmonizome dataset DGIdb Drug Targets 2026
Set type: drug
Association: protein-drug associations by data aggregation and curation
Measurement: association by data aggregation

A N-alkylpyrrolidine that has formula C12H18N2O. (Chemical Entities of Biological Interest Ontology, CHEBI_7851)

Genes (7):
- CHRM4 (cholinergic receptor muscarinic 4)
- CHRM2 (cholinergic receptor muscarinic 2)
- CHRM3 (cholinergic receptor muscarinic 3)
- CHRM1 (cholinergic receptor muscarinic 1)
- CYP2C9 (cytochrome P450 family 2 subfamily C member 9)
- CYP2C19 (cytochrome P450 family 2 subfamily C member 19)
- CYP2D6 (cytochrome P450 family 2 subfamily D member 6 (gene/pseudogene))

Link: https://dgidb.org/results?searchType=drug&searchTerms=OXOTREMORINE
